Organism: Mus musculus
Source: Alliance of Genome Resources curated wild-type expression
Aspect: anatomical structure

Genes expressed here (1):
- Nefm (neurofilament, medium polypeptide): (TS20, immunohistochemistry) PMID:26238020

Structure: common peroneal nerve
Identifier: EMAPA:36511
Parent terms: is a peripheral nerve
Child terms with annotated genes: deep peroneal nerve (1); superficial peroneal nerve (1)
